# adenylylsulfate-ammonia adenylyltransferase activity

Organism: Xenopus tropicalis
Source: Gene Ontology annotations
Aspect: molecular function
Evidence codes: IEA electronic annotation

Catalysis of the reaction: 5'-adenylyl sulfate + NH4 = adenosine 5'-phosphoramidate + 2 H+ + sulfate.

Genes annotated directly (1):
- fhit (fragile histidine triad): enables, IEA

Identifier: GO:0047352
Synonyms: adenylylsulphate-ammonia adenylyltransferase activity
Parent terms: is a adenylyltransferase activity
